microRNA set: Hyperlipidemias
Species: Homo sapiens
Database: miEAA, miRWalk Diseases mature

microRNAs (1):
hsa-miR-181a-5p
